microRNA set: membrane repolarization during action potential (GO:0086011)
Species: Rattus norvegicus
Database: miEAA, GO Annotations indirect mature

microRNAs (2):
rno-miR-1-3p, rno-miR-16-5p
